Organism: Dictyostelium discoideum
Source: Gene Ontology annotations
Aspect: molecular function
Evidence codes: IBA biological aspect of ancestor; IEA electronic annotation; IMP mutant phenotype; TAS traceable author statement

Genes annotated directly (2):
- grlH: enables, IMP PMID:30462573; IEA; IBA
- grlD: enables, TAS PMID:30785840; IEA; IBA

Genes annotated directly: enables, IEA; IBA (21):
- carB
- crlE
- grlM
- grlL
- carC
- carA-1
- grlO
- crlD
- grlK
- grlG
- grlJ
- grlB
- grlC
- grlA
- grlF
- carA-2
- crlC
- carD
- grlN
- crlG
- crlB

Genes annotated directly: enables, IBA (5):
crlA, crlF, DDB_G0277895, DDB_G0278163, DDB_G0287015

Genes annotated directly: enables, IEA (7):
lrlA, grlP, grlR, grlE, grlQ, fslF, rpkA

Further genes annotated to more specific terms (2):
- DDB_G0269620 (hypothetical protein)
- gpaH (G-protein subunit alpha 8)

GO term: G protein-coupled receptor activity
Combining with an extracellular signal and transmitting the signal across the membrane by activating an associated G-protein; promotes the exchange of GDP for GTP on the alpha subunit of a heterotrimeric G-protein complex.
Identifier: GO:0004930
Synonyms: G protein coupled receptor activity; G protein linked receptor activity; G-protein coupled receptor activity; G-protein linked receptor activity; GPCR activity; ligand-dependent GPCR activity
Parent terms: is a transmembrane signaling receptor activity
Child terms with annotated genes: G protein-coupled chemoattractant receptor activity (2); G protein-coupled GABA receptor activity (5); G protein-coupled purinergic nucleotide receptor activity (8); G protein-coupled folate receptor activity (1); G protein-coupled chemorepellent receptor activity (2)
